Organism: Homo sapiens
Source: Alliance of Genome Resources disease annotations
Evidence codes: IAGP association of genotype and phenotype; IEA electronic annotation

Associated genes (1):
- PRPF3 (pre-mRNA processing factor 3): implicated, IAGP | implicated via orthology, IEA based on Prpf3 (Mmu)

Disease: retinitis pigmentosa 18
A retinitis pigmentosa that has material basis in mutation in the PRPF3 gene on chromosome 1q21.
Identifier: DOID:0110356
Synonyms: PRPF3-related condition; PRPF3-RELATED DISORDERS; RP18
Parent terms: is a autosomal dominant disease; is a retinitis pigmentosa
